combined oxidative phosphorylation deficiency 55
Xenopus laevis, Alliance of Genome Resources disease annotations

A combined oxidative phosphorylation deficiency that has material basis in homozygous, compound heterozygous, or heterozygous mutation in the POLRMT gene on chromosome 19p13.

Identifier: DOID:0070428
Synonyms: COXPD55; POLRMT-RELATED CONDITION
Parent terms: is a autosomal genetic disease; is a combined oxidative phosphorylation deficiency
Evidence codes: IEA electronic annotation

Associated genes (2):
- polrmt.L (polymerase (RNA) mitochondrial (DNA directed) L homeolog): implicated via orthology, IEA based on POLRMT (Hsa)
- polrmt.S (polymerase (RNA) mitochondrial (DNA directed) S homeolog): implicated via orthology, IEA based on POLRMT (Hsa)
